Ductal luminal epithelia of prostatic urethra, urethra female
Homo sapiens, Human Reference Atlas ASCT+B tables

Located in: epithelium of female prostatic urethra
Organ: urethra female
References: DOI: 10.1002/path.5751

Gene markers (3):
CXCL2 LTF SLC26A4
